# T cell migration

Organism: Gallus gallus
Source: Gene Ontology annotations
Aspect: biological process
Evidence codes: IEA electronic annotation; ISS sequence or structural similarity

The movement of a T cell within or between different tissues and organs of the body.

Genes annotated directly (1):
- MYO1G (myosin IG): involved in, ISS

Genes annotated directly: involved in, IEA (5):
S1PR1, MSN, CCL20, GNAI1, GPR15

Further genes annotated to more specific terms (4):
- A0A8V0XN35
- CD99 (CD99 molecule (D blood group))
- SLC12A2 (solute carrier family 12 member 2)
- XG (Xg glycoprotein)

Identifier: GO:0072678
Synonyms: T lymphocyte migration; T-cell migration; T-lymphocyte migration
Parent terms: is a lymphocyte migration
Child terms with annotated genes: T cell chemotaxis (2); thymocyte migration (1); T cell extravasation (2)
